Organism: Homo sapiens
Source: Harmonizome dataset PFOCR Pathway Figure Associations 2024
Set type: pathway
Association: protein-pathway associations extracted from figures in published literature
Measurement: association by literature curation

Genes (12):
SRC, BCL10, IRAK1, MYD88, CARD9, HFE, MAL, IRAK2, MALT1, TRAF6, IRAK4, SYK

Gene list: PMC3144045__F1
Signal pathway activation by different surface PRRs (Pathway Figure Optical Character Recognition, )
Study: PMC3144045
Link: https://pfocr.wikipathways.org/figures/PMC3144045__F1.html
